# HFY-4A

Organism: Homo sapiens
Source: Probes & Drugs

Targets (4):
- HDAC6 (histone deacetylase 6): biochemical pActivity 7.3
- HDAC1 (histone deacetylase 1): biochemical pActivity 7.14
- HDAC8 (histone deacetylase 8): biochemical pActivity 6.36
- HDAC2 (histone deacetylase 2): cellular pActivity 6.86
